Organism: Homo sapiens
Source: ChEA3 tissue library, cervix
Content: genes co-expressed with the factor in samples of this tissue

Co-expressed genes (300):
ARHGDIA, SCAF1, CPTP, RAB35, PEX14, MAP1S, ZNF628, PRMT1, CLTB, ERF, RAB11B, NACC1, TMUB1, U2AF2, CDR2L, TESK1, PTBP1, VPS37C, GIPC1, CDC42EP1, FSCN1, STRN4, PCGF2, R3HDM4, PRR12,
KHSRP, CDC34, PFN1, NR2F6, ZNF787, TEAD4, CHMP1A, FBRS, ZNF282, BCL9L, ADISSP, PLPPR2, RGS14, SNAPC2, SLC2A4RG, REXO1, PLEKHN1, POLDIP3, CSNK1G2, CENPB, ZYX, KEAP1, BCL2L12, KCTD5, RAVER1,
OGFR, NR1H2, SF3A2, MINK1, FBRSL1, SH3GL1, MBD6, DCAF15, GMEB2, SAMD1, FKBP8, PPDPF, TRABD, BOK, CSK, LYPLA2, YIPF2, SH2B2, HSPBP1, SNRNP70, CAMSAP3, RHOC, SLC25A22, MED25, JOSD2,
B4GALT2, MLF2, ZBTB7B, INTS15, CCDC61, ZNF865, ATG4D, A4GALT, XXBAC-BPG246D15.9, ARF1, CDK2AP2, SLC75A1, MEX3D, ROGDI, NRARP, ZNF579, CDIP1, LMNB2, ZNF784, UBTD1, NOC4L, CTU1, HSPB1, TTLL12, SOX18,
MRPL38, DOHH, GJD3, SGTA, THAP4, RRAS, SACK1H, ZNF296, CFL1, DMTN, GNA11, CANT1, MIF, SLC10A3, UBE2M, DUSP7, PRR7, BICRA, PDLIM7, DVL1, PEMT, ZNF653, UBALD2, DDA1, ZNF524,
MRPS12, TMCC2, RNF126, TMEM259, PPP6R1, AKT1S1, WNT7B, BTBD2, AP1S1, AC005077.14, MBOAT7, TRIP10, SAP25, NCLN, MOB2, COPE, SPATC1L, RARA, RNF44, ATP6V0C, BAK1, MAP2K7, POLR2E, EMD, IMPDH1,
TRADD, MPND, IRF2BP1, MAP7D1, CARM1, CRIP2, WDR18, HMGA1, FBXL14, SSBP4, PRR14, EMC6, PAK4, TRIM26, MKNK2, FAM222A, MRPL4, TNK1, NSMF, ADRM1, WBP2, INO80E, C6orf136, VASP, ORAI1,
PRRC2A, ZNF768, ALKBH7, PGAP6, TRIP6, TAB1, PAQR4, NUP62, NICOL1, TSC22D4, TRAF7, RANBP3, PYCR1, ATN1, TLE5, ZMIZ2, GTPBP6, PTPN23, AC112497.1, CCDC124, RAB40C, TCF3, ELOF1, SEPTIN9, ZNF777,
ZNF837, SAMD10, POMGNT2, AMH, ZNRF2P1, INO80B, UBTF, ADAMTSL5, SCYL1, ARL8A, MAP3K10, ARL4D, SCAND1, TMEM160, RNF187, RBM42, METTL26, DDX54, TSPO, MRPL12, TRAPPC1, NFKBIL1, ATF5, CHLSN, RAB5C,
FAM174C, KREMEN2, GIT1, CORO1B, RASSF7, RPL18, ELF4, ABCD1, B4GALT3, PNPLA2, MRPL28, SPACDR, EPS8L2, PWWP2B, DOT1L, USF2, PPP4C, CHCHD6, SHB, MRPL41, MEF2B, FBXL16, ZNF598, TSR3, ATP5MF-PTCD1,
C19orf73, ADAT3, PPM1J, SOX12, AGPAT1, MAPKAPK3, RPS11, ELK1, TMEM109, RAC3, BRME1, PIAS3, ACD, SSNA1, LY6E, SHKBP1, JUP, DNAAF5, BBLN, ADM5, DOLPP1, STX1A, CDKN2A, CNOT3, PIP5K1C,
BAX, BORCS6, CEP170B, TAGLN2, HDGF, SDF2L1, KLC2, DAXX, TWF2, S1PR5, NHSL3, CASKIN2, COTL1, LASP1, OTX1, GSK3A, RPS6KA4, PPAN-P2RY11, NELFB, IQSEC2, CDC42EP4, RPUSD1, CAPNS1, REPIN1, ZC3H3

Transcription factor: KLF16 (KLF transcription factor 16)
